Organism: Dictyostelium discoideum
Source: Gene Ontology annotations
Aspect: cellular component
Evidence codes: IBA biological aspect of ancestor; IDA direct assay

Genes annotated directly (6):
- dscA-1 (discoidin I, A chain): part of, IDA PMID:4517669; IBA
- dscD-1 (discoidin I, D chain): part of, IDA PMID:4517669; IBA
- dscC-2 (discoidin I, C chain and B chain): part of, IDA PMID:4517669; IBA
- dscA-2 (discoidin I, A chain): part of, IDA PMID:4517669; IBA
- dscD-2 (discoidin I, D chain): part of, IDA PMID:4517669; IBA
- dscC-1 (discoidin I, C chain and B chain): part of, IDA PMID:4517669; IBA

Genes annotated directly: part of, IBA (5):
DDB_G0280223, dscE, DDB_G0276051, DD7-1, DDB_G0274309

Further genes annotated to more specific terms (3):
pldG, tgrC1, tgrB1

GO term: protein complex involved in cell adhesion
Any protein complex that is capable of carrying out some part of the process of cell adhesion to the cell matrix or to another cell.
Identifier: GO:0098636
Parent terms: is a protein-containing complex
Child terms with annotated genes: integrin complex (1); protein complex involved in cell-cell adhesion (2)
